GO term: negative regulation of Schwann cell migration
Species: Mus musculus
Database: Gene Ontology annotations
Description: Any process that stops, prevents or reduces the frequency, rate or extent of Schwann cell migration.
Identifier: GO:1900148
Synonyms: down regulation of Schwann cell migration; down-regulation of Schwann cell migration; downregulation of Schwann cell migration
Parent terms: is a regulation of Schwann cell migration; is a negative regulation of glial cell migration
Regulates: negatively regulates Schwann cell migration
Aspect: biological process
Evidence codes: IEA electronic annotation; ISO sequence orthology

Genes annotated directly (2):
- Cers2 (ceramide synthase 2): involved in, ISO; IEA
- Fas (Fas cell surface death receptor): involved in, ISO
